Organism: Homo sapiens
Source: Harmonizome dataset HMDB Metabolites of Enzymes
Set type: metabolite
Association: protein-metabolite associations by manual literature curation
Measurement: association by literature curation

Genes (34):
SLC27A1, CPT2, MOGAT2, APOA1, PNPLA4, MOGAT1, LIPC, CPT1A, LIPF, APOB, LPL, PLB1, APOA5, CES1, LIPA, PNLIP, CPT1B, P4HB, PNPLA3, APOC3, MOGAT3, DGAT1, APOA4, APOE, LIPG,
CD36, PNLIPRP2, CETP, LIPE, MTTP, DGAT2, PNLIPRP1, MGLL, CEL

Gene set: TG(18:1(9Z)/18:3(9Z,12Z,15Z)/20:2n6)
Link: http://www.hmdb.ca/metabolites/HMDB50168
